abnormal tooth development
Mus musculus (genes given as human orthologs), Harmonizome dataset MPO Gene-Phenotype Associations

any anomaly in the formation of the teeth (Mammalian Phenotype Ontology, MP_0000116)

Link: http://www.informatics.jax.org/searches/Phat.cgi?id=MP:0000116
Set type: phenotype
Association: gene-phenotype associations from phenotyping studies of knockout mice
Measurement: association by various assays depending on phenotype

Genes (59):
AGPAT2, ALKBH1, AMBN, AMELY, ANTXR1, BARX1, BCL11B, CHST14, CLCN5, COL10A1, CSF1, CTNNB1, CTSK, DLX5, DMP1, DSPP, EDA, EDAR, ENAM, FAM20A, FAM20C, FGFR2, FST, FUZ, GJA1,
GLI3, HHAT, IRF6, LAMA3, LAMA5, LEF1, LRP4, LRP6, MAP3K11, MMP14, MMP20, MSX1, MSX2, NECTIN1, NF2, NFE2L2, NFIC, NKX2-3, OSR2, PAX9, PITX2, POSTN, RECQL4, RPS6KA3, RSPO2,
RUNX2, SIM2, SMG1, SP3, SP6, SPRY2, STAG1, TGFB1, TP63
